PMC8455365-mmc2.xlsx-Comparison-176 Elements Included Exclusively In B2 DOWN
Homo sapiens, Enrichr library Rummagene signatures

Study: PMC8455365
Set type: gene sets mined from supplementary tables of open-access papers
Resource: https://rummagene.com/

Labelled down (173):
RGMB, MCM6, G0S2, SPINK1, ASCL2, EEF1A2, CD8B2, CD8B, LRAT, HAUS5, GRAMD1A, MT1X, PYY3, LIN7A, TSPYL5, FOXA2, CXXC4, ENC1, MEX3A, TMIGD1, CLCA1, RGS16, ARHGEF39, SCGN, FBXO17,
CUTC, RNF157, GPHRA, ANO5, TUBB2B, FIGNL1, RIMKLB, ABCC4, TACSTD2, RFC4, NRSN2, NOTCH1, OSBPL6, PLTP, WDR91, PGGHG, LIMK1, LOXL1, SLCO4C1, MT2A, PPP3CC, DTNA, SPINDOC, CENPN, PIEZO1,
LEF1, PADI1, P4HTM, ZNF250, PYY, CDCA7, SYNE4, SCN9A, PRKG1, ECM2, NDN, ZSCAN22, PTAFR, NUP210, PPM1N, NRIP3, CNTN3, PDGFC, CHGA, ERO1B, LCA5, USP13, GPHRB, TPH1, ABTB3,
RNASE1, F7, DHRS9, AQP1, APOC3, CXCL2, CHGB, PHYHIPL, DAB1, ACSS3, CILP2, ALKBH2, PLAGL1, TOMM34, PF4V1, CCDC24, STK33, COL1A1, KHDRBS3, EEF1E1, ELAPOR1, NPM3, PSTPIP2, LGR5, WIPF1,
ZSCAN18, OBSL1, PF4, CENPH, EXOSC5, CFTR, IFNLR1, CLU, RAP1GAP2, TMEM70, PTGES, MELTF, IL17RB, CYP4X1, RPRML, TARS2, GSDMA, CXCL1, CELF5, CNTN4, PRKAA2, CDK5R1, LRP8, DUT, GABBR1,
KYAT1, CXCL3, PTPRM, HAAO, FLYWCH2, GCG, MSI1, ROBO3, ZNF503, NEURL2, SPAG5, PTPRD, PID1, EREG, CCDC106, SST, INHBB, AXIN2, ANXA6, BICD1, ULK2, SOX9, SMOC1, CPQ, FNBP1,
NRTN, HES6, MCM2, ST6GAL1, FAM50B, POLE2, SYT11, STAC3, RHOV, SLCO4A1, PHLDA1, ARHGEF19, LAMB1, AGT, RAB3B, CCDC175, KCNAB2, CRYM, KIF3C, AHNAK2, FAM184A, FCGBP, NTS
